Set: germ cell partition absent WBPhenotype:0001978
Species: Caenorhabditis elegans
Database: WormEnrichr library RNAi Phenotypes WormBase 2018
Set type: genes associated with a phenotype

Genes (14):
ostd-1, nmy-2, mpk-1, osgn-1, act-2, rho-1, act-5, ect-2, csn-6, cyk-4, act-3, act-1, act-4, mek-2
